Organism: Mus musculus
Source: Enrichr library MGI Mammalian Phenotype Level 4 2024
Set type: genes associated with a phenotype
Resource: http://www.informatics.jax.org/

Genes (12):
Chrm2, Chrm3, Chrm4, Dlg1, Entpd1, Irag1, Mtmr14, Myh11, Nr1h2, Nrtn, Prkg1, Slc8a1

Gene set: Impaired Smooth Muscle Contractility MP:0000740
